Organism: Homo sapiens
Source: Harmonizome dataset Reactome Pathways 2014
Set type: pathway

Genes (34):
MYH11 SRC EPHA10 MYL12B NGEF RHOA MYL9 EPHA1 EPHA3 HSP90AA1 KDR MYH9 EPHA7 LYN VEGFA SHB MYH14 YES1 ROCK2 EFNA4 EPHA2 EFNA1 MYL6 EPHA4 FYN
PTK2 EFNA2 ROCK1 EPHA8 EPHA6 MYH10 EFNA3 EPHA5 EFNA5

Gene list: EPHA-mediated growth cone collapse
Link: http://www.reactome.org/PathwayBrowser/#/R-HSA-3928663
